miRNA expression variant
Caenorhabditis elegans, WormBase phenotype annotations

Variations in the biogenesis or stability of the microRNA class of molecules compared to control. In C. elegans these molecules are endogenous single-stranded regulatory molecules, 19-25 nucleotides long, with the potential to arise from hairpin, foldback, structures from their primary transcripts.

Identifier: WBPhenotype:0001779
Parent terms: is a RNA expression variant
Child terms with annotated genes: miRNA biogenesis defective (5)

Genes whose perturbation gives this phenotype (32):
- imph-1 (K Homology domain-containing protein): (RNAi) WBPaper00037676
- puf-9 (PUM-HD domain-containing protein): (allele) WBPaper00029255
- vbh-1 (RNA helicase): (RNAi) WBPaper00037676
- eif-6 (Eukaryotic translation initiation factor 6): (RNAi) WBPaper00029397
- daf-12 (Nuclear hormone receptor HR3;Nuclear hormone receptor family member daf-12): (allele) WBPaper00035307
- flh-1 (FLYWCH transcription factor 1): (allele) WBPaper00032187; (RNAi) WBPaper00032187
- let-7 (ncRNA): (allele) WBPaper00026761; (allele) WBPaper00056201
- T07D3.10 (ncRNA): (allele) WBPaper00027057
- alg-2 (Protein argonaute-1): (allele) WBPaper00027057; (RNAi) WBPaper00041416
- pdr-1 (E3 ubiquitin-protein ligase parkin;RBR-type E3 ubiquitin transferase;Ubiquitin-like domain-containing protein): (allele) WBPaper00035654
- flh-2 (FLYWCH transcription factor 2): (RNAi) WBPaper00032187
- rack-1 (Small ribosomal subunit protein RACK1): (RNAi) WBPaper00038356
- dcr-1 (Death-promoting deoxyribonuclease): (allele) WBPaper00031961; (RNAi) WBPaper00024360; (RNAi) WBPaper00031224
- tiar-2 (RRM domain-containing protein): (RNAi) WBPaper00037676
- fem-3 (Sex-determination protein fem-3): (allele) WBPaper00035664
- zim-3 (C2H2-type domain-containing protein): (RNAi) WBPaper00037676
- F53H4.6 (DNA repair and recombination protein RAD54-like): (RNAi) WBPaper00037676
- alg-1 (Protein argonaute-1): (allele) WBPaper00048964; (RNAi) WBPaper00024360; (RNAi) WBPaper00038356; 1 more
- drsh-1 (Ribonuclease 3): (RNAi) WBPaper00037676; (RNAi) WBPaper00024360
- ncbp-2 (Nuclear cap-binding protein subunit 2): (RNAi) WBPaper00036213
- cat-1 (Major facilitator superfamily (MFS) profile domain-containing protein): (allele) WBPaper00035654
- Y48B6A.25 (ncRNA): (RNAi) WBPaper00035168
- lin-28 (Protein lin-28): (RNAi) WBPaper00038224; (RNAi) WBPaper00035157
- pash-1 (DRBM domain-containing protein): (RNAi) WBPaper00037676
- flh-3 (FLYWCH transcription factor 3): (allele) WBPaper00032187
- pup-2 (PAP-associated domain-containing protein): (RNAi) WBPaper00035157
- rbm-28 (RRM domain-containing protein): (RNAi) WBPaper00037676
- lin-14 (Protein lin-14): (allele) WBPaper00056201
- xrn-2 (5'-3' exoribonuclease 2 homolog): (RNAi) WBPaper00038224; (RNAi) WBPaper00035168
- T07D3.11 (ncRNA): (allele) WBPaper00027057
- glp-4 (Valine--tRNA ligase): (allele) WBPaper00035664
- xrn-1 (5'-3' exoribonuclease 1): (RNAi) WBPaper00038224; (RNAi) WBPaper00042195
